Compound: istaroxime
Species: Homo sapiens
Database: Probes & Drugs

Targets (10):
- ATP1A1 (ATPase Na+/K+ transporting subunit alpha 1): inhibitor; drug target
- ATP1B1 (ATPase Na+/K+ transporting subunit beta 1): inhibitor; drug target
- FXYD2 (FXYD domain containing ion transport regulator 2): inhibitor; drug target
- ATP1A2 (ATPase Na+/K+ transporting subunit alpha 2): inhibitor; drug target
- ATP1B3 (ATPase Na+/K+ transporting subunit beta 3): inhibitor; drug target
- ATP1A3 (ATPase Na+/K+ transporting subunit alpha 3): inhibitor; drug target
- ATP1A4 (ATPase Na+/K+ transporting subunit alpha 4): inhibitor; drug target
- ATP12A (ATPase H+/K+ transporting non-gastric alpha2 subunit): biochemical pActivity 6.7
- ATP2A2 (ATPase sarcoplasmic/endoplasmic reticulum Ca2+ transporting 2): activator; drug target
- ATP1B2 (ATPase Na+/K+ transporting subunit beta 2): inhibitor; drug target
